Gene list: Non-classical monocyte:Peripheral Blood
Species: Homo sapiens
Database: Enrichr library CellMarker Augmented 2021
Set type: marker genes of a cell type
Resource: http://biocc.hrbmu.edu.cn/CellMarker/

Genes (9):
CD14, CD33, CEACAM8, FCGR3A, FCGR3B, FUT4, IL3RA, ITGAM, ITGAX
